Organism: Xenopus laevis
Source: Alliance of Genome Resources disease annotations
Evidence codes: IEA electronic annotation

Associated genes (4):
- il17rc.L (interleukin 17 receptor C L homeolog): implicated via orthology, IEA based on IL17RC (Hsa)
- il17rc.S (interleukin 17 receptor C S homeolog): implicated via orthology, IEA based on IL17RC (Hsa)
- mapk8.L (mitogen-activated protein kinase 8 L homeolog): implicated via orthology, IEA based on MAPK8 (Hsa)
- mapk8.S (mitogen-activated protein kinase 8 S homeolog): implicated via orthology, IEA based on MAPK8 (Hsa)

Further genes annotated to more specific terms (2):
stat1.L, stat1.S

Disease: chronic mucocutaneous candidiasis
A candidiasis that refers to a heterogeneous group of disorders characterized by recurrent or persistent superficial fungal infections located in skin, located in mucous membrane, or located in nail due to T-cell defects, has-agent Candida species and has symptom scaling of skin lesions, has symptom thickening of nails, has symptom swollen periungal tissue, and has symptom scarring of the scalp.
Identifier: DOID:2058
Synonyms: chronic mucocutaneous candidiases
Parent terms: is a candidiasis; is a dermatomycosis; is a nail disease
Child terms with annotated genes: immunodeficiency 31C (2)
